Organism: Homo sapiens
Source: Rat Genome Database disease ontology annotations
Evidence codes: IAGP association of genotype and phenotype

Genes annotated directly (2):
- PITX2 (paired like homeodomain 2): IAGP from ClinVar PMID:25741868
- PITX3 (paired like homeodomain 3): IAGP from OMIM

Disease: anterior segment dysgenesis 1
An anterior segment dysgenesis that has material basis in heterozygous mutation in the PITX3 gene on chromosome 10q24.
Identifier: DOID:0080606
Synonyms: ANTERIOR SEGMENT DYSGENESIS 1, MULTIPLE SUBTYPES; ASGD1
Parent terms: is a autosomal dominant disease; is a anterior segment dysgenesis
